Biemond syndrome
Homo sapiens, Enrichr library Rare Diseases AutoRIF Gene Lists

Set type: genes associated with a disease
Resource: https://amp.pharm.mssm.edu/geneshot/

Genes (19):
- CCK (cholecystokinin)
- SCD (stearoyl-CoA desaturase)
- BBS5 (Bardet-Biedl syndrome 5)
- VWF (von Willebrand factor)
- BBS4 (Bardet-Biedl syndrome 4)
- CRH (corticotropin releasing hormone)
- BBS7 (Bardet-Biedl syndrome 7)
- BBS1 (Bardet-Biedl syndrome 1)
- PKD2 (polycystin 2, transient receptor potential cation channel)
- TTC8 (tetratricopeptide repeat domain 8)
- ERG (ETS transcription factor ERG)
- ADAMTS13 (ADAM metallopeptidase with thrombospondin type 1 motif 13)
- RP1 (RP1 axonemal microtubule associated)
- PYY (peptide YY)
- PGC (progastricsin)
- PKHD1 (PKHD1 ciliary IPT domain containing fibrocystin/polyductin)
- POMC (proopiomelanocortin)
- RPGR (retinitis pigmentosa GTPase regulator)
- BBS2 (Bardet-Biedl syndrome 2)
